Gene list: histone H3-K4 methylation (GO:0051568)
Species: Drosophila melanogaster
Database: FlyEnrichr library GO Biological Process 2018
Set type: genes annotated to a Gene Ontology biological process

Genes (25):
ash1, ash2, Cfp1, CG10931, CG14282, CG33060, CG3515, Dpy-30L1, Dpy-30L2, Hcf, Lpt, Mnn1, Ncoa6, nej, Pa1, Ptip, Rbbp5, Rtf1, Sbf, Set1, trr, trx, Utx, Wdr82, wds
